# ATF3_A549_hg19_2 (part 1 of 2)

Organism: Homo sapiens
Source: Harmonizome dataset ENCODE Transcription Factor Binding Site Profiles
Set type: transcription factor binding site profile
Association: gene-transcription factor binding site profile associations by binding of transcription factor near transcription start site of gene in cell line
Measurement: transcription factor DNA-binding by ChIP-seq

Genes (3836):
AAAS, AAGAB, AAK1, AAMDC, AANAT, AAR2, AARS2, AARSD1, AASDH, AATF, ABCA1, ABCA17P, ABCA3, ABCB10, ABCB6, ABCE1, ABHD10, ABHD15, ABT1, ACACA, ACAD10, ACAD9, ACADSB, ACADVL, ACBD4,
ACBD5, ACBD6, ACCS, ACD, ACLY, ACO2, ACOT13, ACOX1, ACP1, ACSL3, ACTB, ACTG1, ACTMAP, ACTN4, ACTR1A, ACTR1B, ACTR2, ACTR3, ACTR6, ACYP2, ADAM15, ADAM17, ADAMTS10, ADAT2, ADCK5,
ADGRF3, ADGRL2, ADI1, ADIPOR2, ADISSP, ADK, ADM, ADNP, ADPGK, ADPRM, ADPRS, ADRM1, ADSL, ADSS1, AFG2A, AFG3L1P, AFMID, AGBL5, AGFG1, AGO2, AHSA2P, AIDA, AIFM1, AIMP1, AIMP2,
AIP, AIRIM, AJUBA, AK3, AK8, AKAP10, AKR1B1, AKR1B10, AKR1B15, AKT1S1, AKT2, ALAD, ALAS1, ALCAM, ALDH16A1, ALDH1A1, ALDH3A1, ALDH3A2, ALDH3B1, ALDH7A1, ALDOA, ALG1, ALG10, ALG10B, ALG13,
ALG2, ALG3, ALG8, ALKBH2, ALKBH3, ALKBH5, ALKBH6, ALOXE3, ALS2, ALYREF, AMDHD2, AMIGO2, AMN1, AMOTL2, AMZ1, AMZ2, AMZ2P1, ANAPC1, ANAPC10, ANAPC11, ANAPC13, ANAPC15, ANAPC16, ANAPC2, ANAPC5,
ANAPC7, ANG, ANGEL1, ANGEL2, ANKFY1, ANKHD1, ANKHD1-EIF4EBP3, ANKLE1, ANKRA2, ANKRD1, ANKRD11, ANKRD13A, ANKRD13B, ANKRD13D, ANKRD26, ANKRD27, ANKRD30BL, ANKRD40, ANKRD52, ANKS1A, ANKZF1, ANO6, ANP32A, ANP32E, ANTKMT,
ANTXR1, ANXA11, ANXA2, ANXA4, AP1G1, AP1G2, AP2A1, AP2B1, AP3B1, AP3M1, AP3M2, AP3S1, AP3S2, AP4E1, AP4M1, AP5S1, AP5Z1, APBA3, APBB3, APC, APEX1, API5, APOE, APOLD1, APOM,
APPBP2, APRT, AQR, AREL1, ARFGAP2, ARHGAP1, ARHGAP11A, ARHGAP11B, ARHGAP5, ARHGAP5-AS1, ARHGDIA, ARHGEF1, ARHGEF12, ARHGEF17, ARID1A, ARID2, ARID4B, ARIH1, ARL1, ARL16, ARL2, ARL2-SNX15, ARL4A, ARL6IP1, ARL6IP4,
ARL6IP6, ARL8B, ARMC1, ARMC2, ARMC6, ARMC7, ARMC9, ARNT, ARPC1A, ARPC3, ARPC4, ARPC4-TTLL3, ARPP19, ARRB2, ARRDC1-AS1, ARRDC3, ASB13, ASB16-AS1, ASB6, ASB7, ASB8, ASCC1, ASF1A, ASH1L, ASH2L,
ASNSD1, ASPH, ASXL2, ATAD2, ATAD2B, ATAD3A, ATAD5, ATF1, ATF2, ATF4, ATF5, ATF6, ATF7, ATF7IP, ATG101, ATG12, ATG16L1, ATG3, ATG5, ATG9A, ATL3, ATP2A2, ATP5MC1, ATP5MC2, ATP5ME,
ATP5MF, ATP5MF-PTCD1, ATP5MG, ATP5MJ, ATP6V0D1, ATP6V0E2, ATP6V1A, ATP6V1C1, ATP6V1D, ATP6V1G1, ATP6V1G2, ATP6V1H, ATPAF2, ATPSCKMT, ATR, ATRAID, ATXN1L, ATXN2, ATXN2L, ATXN7L2, AURKA, AURKAIP1, AVPI1, AXDND1, AXL,
B3GALNT2, B3GALT4, B3GNT1, B4GALNT1, B9D1, B9D2, BABAM2, BAIAP2, BANF1, BANP, BASP1, BASP1-AS1, BAX, BAZ1B, BAZ2A, BBIP1, BBS1, BBS10, BBS2, BBS5, BCAS3, BCCIP, BCDIN3D, BCKDHA, BCL2L1,
BCL2L12, BCL3, BCL7B, BCL7C, BCL9L, BDNF-AS, BDP1, BECN1, BFSP1, BHLHE40, BICD2, BIRC3, BIRC5, BIRC6, BLCAP, BLOC1S1, BLOC1S1-RDH5, BLTP3B, BLVRB, BMPR2, BMS1, BMS1P4, BNIP1, BNIP3, BOD1L1,
BOLA3, BOLA3-DT, BORCS7, BORCS7-ASMT, BORCS8, BORCS8-MEF2B, BPGM, BPNT1, BPTF, BRAP, BRCA1, BRD3OS, BRD8, BRF2, BRIX1, BRK1, BRMS1, BROX, BSDC1, BTAF1, BTD, BTF3, BTG1, BUD23, BUD31,
BYSL, BZW1, C10orf88, C11ORF48, C11orf58, C11orf68, C12orf57, C15orf40, C17orf75, C18ORF21, C18orf32, C18orf63, C19orf12, C19orf33, C19orf47, C19orf48P, C19orf73, C1orf220, C1orf35, C1orf74, C1QBP, C1R, C1RL, C1RL-AS1, C1S,
C20orf96, C22orf23, C2CD3, C2CD5, C2orf42, C2orf68, C4orf46, C5orf15, C5orf24, C6orf52, C8G, C8orf33, C8orf58, C8orf82, C9orf163, C9orf43, CA5BP1, CAB39, CACUL1, CACYBP, CAD, CALM1, CALM2, CALM3, CAMK2D,
CAMKMT, CAMLG, CANT1, CAPN2, CAPNS1, CAPS2, CARF, CASC3, CASKIN2, CASP2, CASP9, CASZ1, CATIP, CATSPERD, CATSPERG, CATSPERZ, CAV1, CAVIN1, CBLL1, CBX1, CBX3, CBX4, CBX5, CBX8, CCAR2,
CCDC107, CCDC12, CCDC121, CCDC124, CCDC127, CCDC137, CCDC142, CCDC148, CCDC150, CCDC174, CCDC34, CCDC43, CCDC47, CCDC57, CCDC59, CCDC61, CCDC77, CCDC80, CCDC85A, CCDC85B, CCDC88A, CCDC9, CCDC90B, CCDC97, CCN5,
CCNB1, CCNC, CCND1, CCNG2, CCNI, CCNL1, CCNQ, CCNT1, CCNT2, CCR10, CCT2, CCT3, CCT4, CCT5, CCT6B, CCT7, CD2BP2, CD320, CD55, CD68, CD8A, CDC123, CDC16, CDC25B, CDC42EP1,
CDC42EP2, CDC42EP3, CDC42EP4, CDC7, CDC73, CDCA3, CDCA5, CDCA7, CDCA8, CDIPT, CDK10, CDK12, CDK13, CDK2AP2, CDK4, CDK5RAP1, CDK5RAP2, CDK5RAP3, CDKL3, CDKL4, CEACAM3, CEACAM5, CEBPB, CEBPE, CEBPZ,
CEMP1, CENPA, CENPBD1P, CENPF, CENPH, CENPK, CENPL, CENPN, CENPO, CENPP, CENPS, CENPS-CORT, CENPU, CEP120, CEP20, CEP250, CEP350, CEP44, CEP63, CEP89, CEP95, CES2, CFAP20, CFAP418, CFAP65,
CFAP69, CFDP1, CFL1, CGB1, CGB2, CHCHD4, CHD2, CHD8, CHFR, CHLSN, CHMP2A, CHMP3, CHMP6, CHRAC1, CHST11, CHTOP, CIAO2A, CIAO2B, CIAO3, CIAPIN1, CIB1, CIC, CIDECP1, CIPC, CIRBP,
CIRBP-AS1, CISD1, CITED2, CKB, CKLF, CKLF-CMTM1, CKS1B, CKS2, CLASP1, CLCF1, CLCN2, CLCN3, CLCN7, CLDN12, CLDN16, CLEC11A, CLHC1, CLIC4, CLK1, CLNS1A, CLPB, CLPTM1, CLPX, CLTB, CLTC,
CLU, CLUH, CMC2, CMSS1, CNEP1R1, CNOT1, CNOT10, CNOT4, CNOT8, CNOT9, CNP, CNPPD1, CNPY2, CNPY4, CNST, CNTD1, CNTFR, COA3, COA5, COA6, COASY, COG2, COG4, COG7, COG8,
COIL, COL1A1, COL7A1, COMMD1, COMMD2, COMMD4, COMMD8, COMMD9, COMTD1, COP1, COPA, COPB1, COPS2, COPS4, COPS5, COPS7A, COPS7B, COPS8, COQ10A, COQ10B, COQ2, COQ3, COQ4, COQ8A, COQ8B,
COQ9, COTL1, COX10, COX11, COX16, COX20, COX5A, COX6A1, COX6B1, COX6C, COX7A2, COX7A2L, COX8A, COXFA4, COXFA4L2, CPNE1, CPNE7, CPNE8, CPPED1, CPSF1, CPSF2, CPSF3, CPSF4, CPSF7, CRADD,
CRAT, CRBN, CREB3L4, CREBL2, CRELD1, CRIM1, CRIPT, CRK, CRLF3, CRNDE, CRTC1, CRTC2, CRY1, CSAD, CSDE1, CSKMT, CSNK1A1, CSNK1D, CSNK1G1, CSNK2A1, CSTF1, CSTF2T, CSTF3, CT62, CTBP2,
CTC1, CTDNEP1, CTDSP1, CTNNA1, CTNNB1, CTNS, CTSA, CTSL, CTU1, CUEDC1, CUEDC2, CUL2, CUL4A, CUL7, CWC25, CWC27, CWF19L1, CXorf38, CYB5D1, CYB5D2, CYC1, CYCS, CYP20A1, CYP24A1, CYP2R1,
CYREN, CYRIB, CYTH2, DAGLB, DALRD3, DAP3, DAPK3, DARS2, DBF4B, DBP, DCAF10, DCAF13, DCAF6, DCAF7, DCAF8, DCAKD, DCLRE1A, DCP1A, DCPH1, DCTN1, DCTN4, DCTN5, DCTPP1, DDAH2, DDB2,
DDIT3, DDIT4, DDRGK1, DDX1, DDX11L2, DDX18, DDX19A, DDX21, DDX23, DDX28, DDX31, DDX39B, DDX3X, DDX41, DDX42, DDX46, DDX47, DDX5, DDX51, DDX55, DEAF1, DECR2, DEDD2, DENND4A, DENR,
DET1, DGAT1, DGUOK, DHDDS, DHPS, DHRS13, DHRS3, DHRS4, DHRS4-AS1, DHX29, DHX33, DHX34, DHX40, DHX8, DIABLO, DIAPH1, DIDO1, DIP2B, DIS3L2, DKK1, DLD, DLG2, DLG4, DLL3, DLX3,
DMAC2, DMAP1, DMXL1, DNAAF10, DNAAF11, DNAAF19, DNAAF2, DNAAF3, DNAAF5, DNAJA1, DNAJA3, DNAJB12, DNAJB2, DNAJB9, DNAJC11, DNAJC16, DNAJC19, DNAJC2, DNAJC22, DNAJC25, DNAJC25-GNG10, DNAJC27, DNAJC27-AS1, DNAJC30, DNAJC7,
DNAJC9, DNAJC9-AS1, DNLZ, DNM1L, DNMT1, DNTTIP2, DOCK5, DOHH, DOLK, DOLPP1, DPAGT1, DPF1, DPF2, DPH3, DPH7, DPM1, DPM2, DPP3, DPP8, DPP9, DPY19L3, DPY19L4, DPY30, DRAP1, DRC8,
DRG2, DSN1, DSTN, DSTYK, DTL, DTWD1, DUS1L, DUS2, DUSP1, DUSP12, DUSP14, DUSP3, DUSP6, DVL2, DYM, DYNC2I1, DYNC2I2, DYNLL1, DYNLT2, DYRK1B, DYRK3, DZANK1, E2F6, E4F1, EARS2,
ECD, ECE2, ECH1, ECHDC1, EDC4, EDN1, EED, EEF1A1, EEF1AKMT2, EEF1AKMT3, EEF1B2, EEF1D, EEF2, EEF2K, EFCAB13, EFCAB7, EFNA1, EFNA5, EFR3A, EFR3B, EFTUD2, EGLN2, EHBP1L1, EHD2, EHMT1,
EID2, EID2B, EID3, EIF1, EIF1AD, EIF2A, EIF2AK1, EIF2B1, EIF2B4, EIF2B5, EIF2D, EIF2S1, EIF2S2, EIF2S3, EIF3A, EIF3B, EIF3E, EIF3F, EIF3G, EIF3K, EIF4A1, EIF4A2, EIF4A3, EIF4B, EIF4E2,
EIF4G2, EIF4H, EIF5, EIF5A, EIF5B, EIPR1, ELAC2, ELAVL3, ELF3, ELK4, ELMOD3, ELOB, ELOF1, ELP3, ELP5, EMC1, EMC10, EMC3, EMC4, EMC6, EMC7, EMC9, EME1, EME2, EMG1,
EMP3, ENC1, ENDOG, ENDOV, ENGASE, ENKUR, ENO1, ENO1-AS1, ENO3, ENTPD6, ENTR1, ENY2, EP400, EP400P1, EPB41L4A-AS1, EPC1, EPCIP-AS1, EPM2AIP1, EPN1, EPOP, EPRS1, EPS8, ERAP1, ERBB3, ERBIN,
ERC1, ERCC1, ERCC4, ERCC5, ERCC6L2, ERCC6L2-AS1, ERF, ERH, ERI1, ERI2, ERLIN1, ERLIN2, ERMARD, ERP29, ERRFI1, ESCO1, ESF1, ESRP2, ETFA, ETFB, ETFDH, ETNK1, ETV2, EXD3, EXOC8,
EXOG, EXOSC10, EXOSC2, EXOSC3, EXOSC4, EXOSC5, EXOSC6, EXOSC9, EZH1, F2RL1, FAAP24, FADD, FADS1, FADS2, FAF2, FAHD1, FAM114A2, FAM117B, FAM133B, FAM149B1, FAM161A, FAM168A, FAM174C, FAM216A, FAM219B,
FAM220A, FAM222B, FAM227B, FAM24B, FAM24B-CUZD1, FAM53C, FANCA, FANCD2, FANCG, FANCI, FANCM, FARSB, FASN, FASTKD2, FASTKD4, FASTKD5, FAU, FBF1, FBL, FBXL14, FBXL15, FBXL18, FBXL20, FBXL9P, FBXO11,
FBXO17, FBXO22, FBXO24, FBXO27, FBXO28, FBXO31, FBXO36, FBXO46, FBXO47, FBXO8, FBXW2, FBXW4, FBXW5, FCF1, FCHSD2, FDXR, FEM1B, FERRY3, FES, FGD6, FGFR1, FGFR1OP2, FGL1, FIBP, FIRRM,
FIS1, FITM2, FIZ1, FKBP10, FKBP14, FKBP3, FLAD1, FLCN, FLII, FLJ13224, FLJ30679, FLYWCH2, FMC1, FNDC3B, FNTA, FNTB, FOSB, FOSL1, FOSL2, FOXA3, FOXJ1, FOXJ3, FOXN2, FRA10AC1, FRG1,
FSAF1, FSCN1, FSD1L, FTH1, FTL, FTSJ3, FTX, FUBP1, FUS, FUT2BP, FUT8, FUZ, FXR1, FXR2, FZD8, FZR1, G3BP1, G6PC3, GAA, GABARAP, GABARAPL1, GABPB1, GABPB1-IT1, GABPB2, GADD45B,
GALK2, GALNS, GALNT4, GAN, GAPDH, GAPVD1, GARIN5A, GARS1, GAS5, GATAD1, GATAD2B, GATC, GBA1, GCC2, GCN1, GDF9, GDPGP1, GEMIN7, GET3, GET4, GFER, GFM1, GFM2, GFOD2, GGA3,
GGN, GGNBP2, GGPS1, GID4, GID8, GIN1, GINS1, GINS3, GINS4, GLA, GLCE, GLE1, GLI1, GLIPR1L1, GLIPR1L2, GLOD4, GLT8D1, GLTPD2, GMCL1, GMEB2, GMFB, GNA13, GNB2, GNPAT, GNPTG,
GOLGA1, GOLGA3, GOLGA4, GOLGB1, GOLT1A, GON4L, GOPC, GORAB, GORASP1, GORASP2, GOSR1, GOSR2, GOT2, GPAA1, GPAM, GPATCH1, GPATCH11, GPATCH3, GPATCH4, GPATCH8, GPBP1L1, GPC1, GPC6, GPN1, GPN3,
GPRASP3, GPRC5A, GPS2, GPX1, GPX4, GRAMD1A, GRB2, GRN, GRPEL2, GRWD1, GSE1, GSK3A, GSK3B, GSPT1, GSS, GSTA4, GSTCD, GTF2A1, GTF2A2, GTF2H1, GTF2H3, GTF2I, GTF3A, GTF3C2, GTF3C3,
GTF3C4, GTF3C5, GTPBP10, GTPBP8, GUCD1, GULP1, GYS1, H1-0, H1-2, H1-3, H1-4, H2AC11, H2AC12, H2AC13, H2AC15, H2AC17, H2AC20, H2AC21, H2AC4, H2AC6, H2AJ, H2AX, H2AZ1, H2BC10, H2BC11,
H2BC12, H2BC15, H2BC17, H2BC18, H2BC21, H2BC4, H2BC5, H3-3B, H3C1, H3C10, H3C13, H3C2, H4C1, H4C16, H4C2, H4C3, H4C4, H4C5, H4C8, H4C9, HACL1, HADHA, HADHB, HAGH, HAP1,
HAPSTR1, HARS1, HARS2, HAS2, HAS3, HASPIN, HAUS4, HAUS5, HAUS6, HAVCR1, HAX1, HBP1, HBQ1, HBS1L, HCFC1R1, HCG11, HCN2, HDAC2, HDAC4, HDAC7, HDLBP, HEATR1, HEATR5B, HELQ, HEMK2,
HES4, HES7, HEXA, HEXA-AS1, HEXIM1, HEXIM2, HGS, HHIPL2, HIBADH, HIBCH, HIC1, HIF1AN, HIGD2A, HILPDA, HINT1, HINT3, HIPK3, HIRA, HIRIP3, HMG20A, HMGCS1, HMGN4, HMGXB3, HMMR, HNRNPA0,
HNRNPA1, HNRNPA1L2, HNRNPA1P10, HNRNPA2B1, HNRNPA3, HNRNPAB, HNRNPD, HNRNPF, HNRNPH1, HNRNPH2, HNRNPH3, HNRNPK, HNRNPL, HNRNPLL, HNRNPUL1, HNRNPUL2, HNRNPUL2-BSCL2, HOXB5, HOXB6, HOXB7, HOXC10, HOXC13, HOXC4, HOXC5, HOXC6,
HP1BP3, HPD, HPS5, HRH1, HROB, HS1BP3, HSD17B14, HSP90AB1, HSP90B1, HSPA1L, HSPA4, HSPA5, HSPA6, HSPA8, HSPA9, HSPB6, HSPB9, HSPBAP1, HSPBP1, HSPD1, HSPE1, HSPE1-MOB4, HUS1, HYCC2, IARS1,
ICE2, ID1, ID2, ID3, IDE, IDH3B, IER3, IER5, IER5L, IFT20, IFT38, IFT46, IFT56, IFT80, IGBP1, IGF2BP1, IGF2BP3, IGFBP4, IGFBP6, IGFLR1, IGHMBP2, IK, IKBKG, IKZF5, IL4I1,
ILF2, ILF3, ILK, IMMT, IMP3, IMPDH2, INAFM1, INAVA, INF2, ING1, ING2, ING4, ING5, INHBE, INO80, INO80B, INO80B-WBP1, INO80C, INO80D, INO80E, INPP5K, INTS1, INTS10, INTS12, INTS13,
INTS14, INTS15, INTS2, INTS4, INTS5, INTS6, INTS7, INTS8, IPMK, IPO11, IPO4, IPO7, IPO9, IPPK, IQCC, IQCH, IREB2, IRF1, IRF2BP1, IRF2BP2, IRF2BPL, IRF3, IRF9, IRGQ, IRX5,
ISCU, ISG20, ISG20L2, ISL2, IST1, ISY1, ISY1-RAB43, ITFG2, ITGA3, ITGB1, ITGB1BP1, ITGB3BP, ITPKC, JADE1, JADE2, JKAMP, JMJD4, JMJD6, JMJD8, JOSD2, JPT1, JPX, JRK, JUN, JUNB,
JUP, KANSL2, KANSL3, KAT2A, KAT5, KAT7, KATNBL1, KBTBD4, KCNG3, KCNH4, KCTD10, KCTD13, KCTD15, KCTD16, KCTD5, KDELR1, KDM1A, KDM3A, KDM3B, KDM4C, KDM5A, KDM5B, KDM5C, KDM6B, KDM8,
KDSR, KHDC4, KHDRBS1, KHK, KIAA0586, KIAA0753, KIAA0825, KIF18B, KIF20A, KIF20B, KIF22, KIF9, KIFC2, KIFC3, KLC2, KLHDC10, KLHDC9, KLHL11, KLHL12, KLHL18, KLHL20, KLLN, KMO, KMT2D, KMT2E,
KMT5B, KMT5C, KNL1, KNTC1, KPNA6, KPNA7, KPNB1, KPTN, KRR1, KRT18, KRT8, KRT80, KRTCAP2, KYAT1, L3HYPDH, LACTB2, LAMP1, LAMTOR2, LANCL2, LAPTM4A, LARP4, LARS1, LASP1, LBR, LDAH,
LDHA, LDHB, LENG1, LENG8, LEO1, LETMD1, LIAS, LIAT1, LIN37, LIN54, LIN7B, LIN7C, LINC00173, LINC00273, LINC00313, LINC00324, LINC00467, LINC00471, LINC00473, LINC00474, LINC00482, LINC00862, LINC01465, LINC01816, LINC02210,
LINC02875, LINC03042, LINGO1, LINS1, LIPT2, LLGL2, LMAN2, LMNA, LMNB1, LNP1, LNPEP, LOC100129361, LOC100130093, LOC100130987, LOC100131691, LOC100132356, LOC100133091, LOC100268168, LOC100270746, LOC100286922, LOC100288842, LOC100289230, LOC100289361, LOC100289561, LOC100294362,
LOC100505549, LOC100505622, LOC100506083, LOC100506713, LOC100507250, LOC100507501, LOC100630918, LOC100630923, LOC143666, LOC145783, LOC150776, LOC153684, LOC256880, LOC284023, LOC284080, LOC286059, LOC286190, LOC389247, LOC399815, LOC440028, LOC642852, LOC643770, LOC644656, LOC645513, LOC646862,
LOC652276, LOC654342, LOC728613, LOC81691, LOC93622, LONP1, LONP2, LPXN, LRCH4, LRP6, LRPPRC, LRR1, LRRC24, LRRC27, LRRC28, LRRC37A3, LRRC46, LRRC47, LRRC49, LRRC59, LRRC8A, LRRK1, LRSAM1, LRTOMT, LSG1,
LSM12, LSM14A, LSM14B, LSM7, LTA4H, LTAP1, LTO1, LUC7L2, LUC7L3, LYSMD1, LZIC, LZTFL1, LZTS2, MAD1L1, MAF1, MAFA, MAFG, MAFG-AS1, MAGOHB, MAIP1, MAK16, MALAT1, MAN1B1, MAN2A2, MAN2C1,
MAP1LC3B, MAP2K1, MAP2K3, MAP2K6, MAP2K7, MAP3K10, MAP3K11, MAP3K12, MAP3K7, MAP3K8, MAP4, MAP4K1, MAPK1IP1L, MAPK7, MAPK8IP3, MAPK9, MAPKAPK5, MAPKAPK5-AS1, MARCHF4, MARCHF8, MARS2, MAT2A, MATR3, MAZ, MBLAC1,
MBOAT7, MBTD1, MBTPS2, MC1R, MCCC1, MCEE, MCL1, MCM10, MCM4, MCM7, MCOLN1, MCRIP1, MCRS1, MDC1, MDH1, MDH1B, MDH2, MDM2, MDM4, MDP1, MED1, MED11, MED16, MED18, MED20,
MED22, MED23, MED24, MED29, MED6, MED9, MEF2A, MEGF8, MEIOB, MEIOC, MEIS1, MEMO1, MEPCE, MEST, MET, METAP1D, METAP2, METTL1, METTL16, METTL18, METTL21A, METTL23, METTL25, METTL26, METTL3,
METTL5, METTL9, MEX3B, MFAP3, MFAP3L, MFN1, MFSD1, MFSD11, MGC72080, MGME1, MGRN1, MGST3, MICAL2, MIDEAS, MIEN1, MINDY2, MIR1204, MIR1292, MIR141, MIR150, MIR153-1, MIR1538, MIR1539, MIR181A2HG, MIR1908,
MIR191, MIR1915, MIR1915HG, MIR200C, MIR21, MIR22, MIR22HG, MIR29A, MIR30A, MIR3124, MIR3143, MIR3153, MIR3175, MIR3178, MIR3190, MIR3191, MIR3193, MIR320A, MIR33B, MIR3610, MIR3651, MIR3652, MIR3655, MIR3661, MIR3675,
MIR3678, MIR3912, MIR3913-1, MIR3913-2, MIR3936, MIR425, MIR4258, MIR4323, MIR4426, MIR4470, MIR4472-2, MIR4479, MIR4492, MIR4505, MIR4519, MIR4521, MIR4530, MIR4531, MIR4638, MIR4651, MIR4674, MIR4683, MIR4690, MIR4707, MIR4727,
MIR4733, MIR4738, MIR4739, MIR4749, MIR4750, MIR4754, MIR4756, MIR4784, MIR554, MIR589, MIR614, MIR632, MIR636, MIR663A, MIR663B, MIR7-3, MIR7-3HG, MIR760, MIR762, MIR92B, MIR933, MIR935, MIRLET7I, MIS18A, MIS18BP1,
MISP, MITD1, MKKS, MKLN1, MKRN1, MKRN2, MKS1, MLEC, MLF2, MLH1, MLH3, MLLT10, MLPH, MLST8, MLX, MLXIP, MMAB, MMS19, MNAT1, MNT, MOB4, MOCS3, MOGS, MOK, MORF4L1,
MORN4, MPC2, MPDU1, MPHOSPH10, MPLKIP, MPV17, MPZL1, MRC2, MRM1, MRM3, MRNIP, MROH8, MRPL1, MRPL10, MRPL11, MRPL12, MRPL13, MRPL15, MRPL16, MRPL17, MRPL18, MRPL21, MRPL22, MRPL24, MRPL27,
MRPL3, MRPL30, MRPL32, MRPL34, MRPL35, MRPL36, MRPL38, MRPL40, MRPL42, MRPL43, MRPL44, MRPL45, MRPL45P2, MRPL46, MRPL48, MRPL49, MRPL51, MRPL53, MRPL54, MRPL58, MRPS11, MRPS12, MRPS15, MRPS16, MRPS18C,
MRPS2, MRPS23, MRPS25, MRPS27, MRPS28, MRPS31, MRPS33, MRPS34, MRPS35, MRPS7, MRRF, MRS2, MRTO4, MSH2, MSL1, MSL2, MSMO1, MST1, MST1P2, MT2A, MTARC2, MTBP, MTCH2, MTERF1, MTERF4
